# ZFP41 (ZFP41 zinc finger protein)

Organism: Homo sapiens
Source: ChEA3 tissue library, all tissues
Content: genes co-expressed with the factor in samples of this tissue

Co-expressed genes (300):
SCRIB, PRR12, INTS1, PRRC2A, CPSF1, SCAF1, TAOK2, NEURL4, FBXL19, TNRC18, CENPB, CICP14, SRCAP, SBF1, NACC1, SMG5, NCOR2, MAZ, SLC4A2, AKT1, CIC, ATXN2L, ERF, INPPL1, U2AF2,
BTBD2, SYMPK, ANAPC2, ZC3H7B, AKT1S1, UPF1, MTA1, NUMA1, PCNX3, PHRF1, MROH1, PTPN23, AP3D1, ZNF865, CIZ1, HNRNPUL1, MLLT1, TMEM259, ANKRD52, BCL9L, RP11-958N24.1, PPP6R1, RAI1, RUSF1, CLUH,
KHSRP, ARFGAP1, BAG6, PIEZO1, PPP1R9B, ATN1, CLPTM1, HSF1, POLRMT, ZNF316, PKD1P1, PTPA, EIF4G1, PPP1R12C, TRIM28, SELENON, HCFC1, PLXNB2, GCN1, MPRIP, STRN4, SACK1H, CEP170B, NCLN, ZSWIM8,
ATXN7L3, ATP13A2, PRRC2B, NOP9, ZMIZ2, NELFB, GANAB, REXO1, ZNF628, TMEM121, CHERP, RNF40, DVL1, FBXL6, CARM1, SLC38A10, RAVER1, DDX54, SLC2A4RG, TELO2, CDC42BPB, KDM5C, FBRSL1, SNRNP70, PTBP1,
ZNF768, CNOT3, DVL3, SEPTIN9, RAB1B, SF1, MBD3, INF2, ACTN4, ZNF324B, CCAR2, PRPF19, MINK1, MOGS, SF3A2, GRINA, DCAF15, VARS1, PRKCSH, KLC2, HGS, SART1, IRAK1, GNB2, HIRA,
POM121, EEF2, RPTOR, JRK, SEC16A, DNM2, TMEM132A, EEF1D, PPP1R16A, SH3GLB2, ACIN1, BLTP2, LMNB2, FBRS, WDR81, KLF16, LRP5, LRRC14, ATAD3A, MYBBP1A, LZTS2, NPLOC4, CNOT12, SGSM2, REPIN1,
TAF1C, RANGAP1, TBC1D9B, TSSK5P, OPLAH, POLDIP2, GPAA1, CXCL12, SETD1A, ZNF598, ATP13A1, GIPC1, SDF4, WIZ, SIN3B, ILF3, VPS51, RPS6KA4, KMT2B, BCAR1, EPN1, SUPT6H, MEN1, TRAF7, SEC61A1,
GTF3C1, LONP1, CAPN15, SMPD4, ARHGAP35, EIF3B, CLCN7, SREBF1, GFER, ZDHHC8, XAB2, SRRM2, MEGF8, LRFN4, CSNK1G2, INCENP, USP5, PES1, EXOC7, APH1A, PSMD3, NDOR1, AGRN, CHD3, UBA1,
TMEM94, CLASRP, MCM3AP, ADAM15, PIK3R2, PNPLA6, SUPT5H, MGRN1, RNF187, FKBP4, DHX37, SKI, DUS1L, HDGF, RBM42, CAPN1, MIB2, PIP5K1C, SH3BP5L, NDST1, PPP1R26, DIDO1, LRRC59, LENG8, GAA,
WASH5P, PCBP2, LTBP3, ARHGAP39, STK25, TONSL, KAT2A, SORBS3, PKN1, PLCG1, GAK, SLC39A7, GIT1, TMEM184B, ABL1, IRF2BP1, TMEM129, RGP1, EIF3C, ZNF205, HNRNPL, MTCL2, CUL9, MAFK, MTSS2,
KIFC2, SLC12A4, PFKL, WDTC1, UBTF, AGAP3, SLC52A2, RAB35, MXD4, BAHD1, FGFRL1, SREBF2, ZNF777, SLC25A10, KDELR1, RP11-1212A22.1, CDC37, FAAP100, HDLBP, SAMD4B, SLC26A1, ZDHHC5, CTDNEP1, MAN1B1, TNPO2,
LMF2, TNK2, USP19, ERGIC1, CDC42EP1, WDR24, ULK1, TRRAP, POLR2A, NOL6, ARHGEF17, AKAP8L, ZBTB12, EPHB4, CCDC85C, MGAT4B, GATAD2A, SLC27A4, FUS, PLEKHM2, GALNT2, GSK3A, FLNA, CHPF, SMARCD2
